# negative regulation of axon extension involved in regeneration

Organism: Mus musculus
Source: Gene Ontology annotations
Aspect: biological process
Evidence codes: IMP mutant phenotype; ISO sequence orthology

Any process that stops, prevents, or reduces the frequency, rate or extent of axon extension involved in regeneration.

Genes annotated directly (2):
- D130043K22Rik (RIKEN cDNA D130043K22 gene): acts upstream of or within, IMP PMID:28334068; ISO PMID:28334068
- Tnr (tenascin R): acts upstream of or within, IMP (negatively regulates axon extension involved in regeneration) PMID:16870730

Identifier: GO:0048692
Synonyms: down regulation of axon extension involved in regeneration; down-regulation of axon extension involved in regeneration; downregulation of axon extension involved in regeneration
Parent terms: is a negative regulation of axon extension; is a negative regulation of sprouting of injured axon
Regulates: negatively regulates axon extension involved in regeneration
